# norepinephrine-epinephrine-mediated vasodilation involved in regulation of systemic arterial blood pressure (GO:0002025)

Organism: Homo sapiens
Source: miEAA, GO Annotations indirect mature

microRNAs (44):
hsa-miR-4723-3p, hsa-miR-3183, hsa-miR-8485, hsa-miR-2113, hsa-miR-4330, hsa-miR-186-3p, hsa-miR-431-5p, hsa-miR-141-5p, hsa-miR-7111-3p, hsa-miR-188-5p, hsa-miR-7113-3p, hsa-miR-3124-3p, hsa-miR-329-3p, hsa-miR-654-3p, hsa-miR-548f-5p, hsa-miR-548g-5p, hsa-miR-6509-3p, hsa-miR-4287, hsa-miR-4756-3p, hsa-miR-506-3p, hsa-miR-3919, hsa-miR-6852-3p, hsa-miR-548aj-5p, hsa-miR-548p, hsa-miR-4685-3p,
hsa-miR-4693-3p, hsa-miR-3714, hsa-miR-4436b-5p, hsa-miR-548x-5p, hsa-miR-6867-3p, hsa-miR-5010-3p, hsa-miR-6777-3p, hsa-miR-5088-3p, hsa-miR-6734-3p, hsa-miR-3909, hsa-miR-6826-3p, hsa-miR-362-3p, hsa-miR-4469, hsa-miR-651-3p, hsa-miR-6866-3p, hsa-miR-19a-3p, hsa-miR-6769b-3p, hsa-miR-3910, hsa-miR-124-3p
